Organism: Rattus norvegicus
Source: miRDB v6.0
Method: targets predicted by MirTarget, scored from 50 to 100; a score above 80 is most likely real

Predicted targets, score 80 to 90 (1):
Tmem237

Predicted targets, score 90 to 100 (1):
- Rsbn1l (round spermatid basic protein 1-like)

microRNA: rno-miR-99b-3p
